Organism: Homo sapiens
Source: GeneSigDB
Tissue: Leukemia
Study organism: Human
Platform: affy_HG-U95Av2
Source paper: PMID 17312329, SuppTable31

Genes (67):
ABL1 ADGRG1 AMH ANXA4 ARAP2 CAST CCN2 CCN3 CD200 CD83 CDC42EP3 CGRRF1 CIITA CNN3 CRADD CRIM1 CTDSPL CTNND1 EMP1 EMP2 ENG FYN FZD6 GAB1 GAS6
HBS1L HLA-DOA HLA-DPA1 HLA-DQA1 HLA-DRB1 IL15 ITGA5 KLF12 KLF7 LOX LRCH1 LY9 MAN1A1 MMRN1 MTSS1 MUC4 MYO10 MYO1B NRXN3 NUCB2 PBX3 PECAM1 PKIG PON2 PRDX2
PTP4A3 RAB27A RASGRP1 RCN2 SCHIP1 SEMA6A SH3BP5 SLC2A5 SLC35D2 SPARC SSX2IP TAPBPL TJP2 TNFRSF1B TRAM2 TTN XBP1

Signature: Leukemia_Juric07_85genes
Supplementary Table 3
